# F2R

Organism: Homo sapiens
Source: miEAA, NPInter mature

microRNAs (22):
hsa-miR-20a-3p hsa-miR-526b-3p hsa-miR-410-3p hsa-miR-1275 hsa-miR-519d-3p hsa-miR-675-3p hsa-miR-17-3p hsa-miR-33b-3p hsa-miR-106a-3p hsa-miR-106b-3p hsa-miR-302f hsa-miR-515-3p hsa-miR-26a-1-3p hsa-miR-519e-3p hsa-miR-877-3p hsa-miR-93-3p hsa-miR-3153 hsa-miR-335-3p hsa-miR-20b-3p hsa-miR-3145-3p hsa-miR-342-3p hsa-miR-26a-2-3p
